Organism: Mus musculus
Source: Enrichr library MGI Mammalian Phenotype 2017
Set type: genes associated with a phenotype

Genes (95):
- Ache (acetylcholinesterase)
- Afg3l2 (AFG3-like AAA ATPase 2)
- Atcay (ATCAY kinesin light chain interacting caytaxin)
- Atp1b2 (ATPase, Na+/K+ transporting, beta 2 polypeptide)
- Atp2a2 (ATPase, Ca++ transporting, cardiac muscle, slow twitch 2)
- Atp2b2 (ATPase, Ca++ transporting, plasma membrane 2)
- Avp (arginine vasopressin)
- Bmal1 (basic helix-loop-helix ARNT like 1)
- Bsn (bassoon)
- Cacna1a (calcium channel, voltage-dependent, P/Q type, alpha 1A subunit)
- Cacna1i (calcium channel, voltage-dependent, alpha 1I subunit)
- Cacnb4 (calcium channel, voltage-dependent, beta 4 subunit)
- Cacng2 (calcium channel, voltage-dependent, gamma subunit 2)
- CCL13
- Ccl3 (C-C motif chemokine ligand 3)
- Cfl2 (cofilin 2, muscle)
- Chd7 (chromodomain helicase DNA binding protein 7)
- Chn1 (chimerin 1)
- Clcn1 (chloride channel, voltage-sensitive 1)
- Cyba (cytochrome b-245, alpha polypeptide)
- Dab1 (disabled 1)
- Dnajc5 (DnaJ heat shock protein family (Hsp40) member C5)
- Dst (dystonin)
- Efnb3 (ephrin B3)
- En2 (engrailed 2)
- Epgn (epithelial mitogen)
- Epha10 (Eph receptor A10)
- Fgf3 (fibroblast growth factor 3)
- Fgf7 (fibroblast growth factor 7)
- Foxa2 (forkhead box A2)
- Foxp2 (forkhead box P2)
- Gabrg2 (gamma-aminobutyric acid type A receptor, subunit gamma 2)
- Galc (galactosylceramidase)
- Gcdh (glutaryl-Coenzyme A dehydrogenase)
- Glra1 (glycine receptor, alpha 1 subunit)
- Glrb (glycine receptor, beta subunit)
- Gnao1 (guanine nucleotide binding protein, alpha O)
- Gnas (GNAS complex locus)
- Grid2 (glutamate receptor, ionotropic, delta 2)
- Grin1 (glutamate receptor, ionotropic, NMDA1 (zeta 1))
- Grm1 (glutamate receptor, metabotropic 1)
- Hapln1 (hyaluronan and proteoglycan link protein 1)
- Hexb (hexosaminidase B)
- Hsd17b1 (hydroxysteroid (17-beta) dehydrogenase 1)
- Inpp4a (inositol polyphosphate-4-phosphatase, type I)
- Itpr1 (inositol 1,4,5-trisphosphate receptor 1)
- KCNE1B
- Kcnj10 (potassium inwardly-rectifying channel, subfamily J, member 10)
- Kcnj6 (potassium inwardly-rectifying channel, subfamily J, member 6)
- Kcnq1 (potassium voltage-gated channel, subfamily Q, member 1)
- Lgi4 (leucine-rich repeat LGI family, member 4)
- Lmx1a (LIM homeobox transcription factor 1 alpha)
- Ltn1 (listerin E3 ubiquitin protein ligase 1)
- Maoa (monoamine oxidase A)
- Mcoln3 (mucolipin 3)
- Myo5a (myosin VA)
- Myo7a (myosin VIIA)
- Napa (N-ethylmaleimide sensitive fusion protein attachment protein alpha)
- Ndufs4 (NADH:ubiquinone oxidoreductase core subunit S4)
- Noxo1 (NADPH oxidase organizer 1)
- Nr4a2 (nuclear receptor subfamily 4, group A, member 2)
- Ntrk2 (neurotrophic tyrosine kinase, receptor, type 2)
- Otog (otogelin)
- Otop1 (otopetrin 1)
- Pcdh15 (protocadherin 15)
- Pfdn6 (prefoldin subunit 6)
- Pkp4 (plakophilin 4)
- Postn (periostin, osteoblast specific factor)
- Pou4f1 (POU domain, class 4, transcription factor 1)
- Prepl (prolyl endopeptidase-like)
- Prpf6 (pre-mRNA splicing factor 6)
- Pmp22 (peripheral myelin protein 22)
- Reln (reelin)
- Rnd3 (Rho family GTPase 3)
- Rora (RAR-related orphan receptor alpha)
- Sall3 (spalt like transcription factor 3)
- Scn10a (sodium channel, voltage-gated, type X, alpha)
- Scn1a (sodium channel, voltage-gated, type I, alpha)
- Scx (scleraxis scleraxis bHLH transcription factor)
- Selenop (selenoprotein P)
- Shank2 (SH3 and multiple ankyrin repeat domains 2)
- Shank3 (SH3 and multiple ankyrin repeat domains 3)
- Six1 (sine oculis-related homeobox 1)
- Slc30a4 (solute carrier family 30 (zinc transporter), member 4)
- Slc6a5 (solute carrier family 6 (neurotransmitter transporter, glycine), member 5)
- Sod2 (superoxide dismutase 2, mitochondrial)
- Sox2 (SRY (sex determining region Y)-box 2)
- Trib2 (tribbles pseudokinase 2)
- Ucp2 (uncoupling protein 2 (mitochondrial, proton carrier))
- Ush1c (USH1 protein network component harmonin)
- Vamp1 (vesicle-associated membrane protein 1)
- Vegfa (vascular endothelial growth factor A)
- Whrn (whirlin)
- Zic1 (zinc finger protein of the cerebellum 1)
- Zic4 (zinc finger protein of the cerebellum 4)

Gene list: MP:0001523 impaired righting response
